GORASP2
Homo sapiens, miEAA, NPInter mature

microRNAs (104):
hsa-miR-877-3p, hsa-miR-548w, hsa-miR-548e-3p, hsa-miR-424-3p, hsa-miR-409-3p, hsa-miR-548t-5p, hsa-miR-454-3p, hsa-miR-107, hsa-miR-127-3p, hsa-miR-34c-5p, hsa-miR-935, hsa-miR-486-3p, hsa-miR-3149, hsa-miR-548a-5p, hsa-miR-548a-3p, hsa-miR-29b-1-5p, hsa-miR-152-3p, hsa-miR-548n, hsa-miR-513b-5p, hsa-miR-409-5p, hsa-miR-3129-5p, hsa-miR-1224-3p, hsa-miR-203a-3p, hsa-miR-103a-2-5p, hsa-miR-3140-3p,
hsa-miR-519b-3p, hsa-miR-151b, hsa-miR-1227-3p, hsa-miR-548d-3p, hsa-miR-18b-3p, hsa-miR-1909-3p, hsa-miR-497-3p, hsa-miR-519a-3p, hsa-miR-1183, hsa-miR-576-3p, hsa-miR-516b-3p, hsa-miR-4255, hsa-miR-297, hsa-miR-380-3p, hsa-miR-199a-5p, hsa-miR-23b-3p, hsa-miR-98-5p, hsa-miR-216a-3p, hsa-miR-548k, hsa-miR-125b-2-3p, hsa-miR-373-3p, hsa-miR-520f-3p, hsa-miR-15a-3p, hsa-miR-346, hsa-miR-519c-3p,
hsa-miR-548h-5p, hsa-miR-204-3p, hsa-miR-449b-3p, hsa-miR-34a-3p, hsa-miR-1245a, hsa-miR-668-3p, hsa-miR-616-3p, hsa-miR-548l, hsa-miR-548b-3p, hsa-miR-6838-5p, hsa-miR-411-3p, hsa-miR-15b-3p, hsa-miR-532-3p, hsa-miR-4318, hsa-miR-548i, hsa-miR-548j-5p, hsa-miR-449a, hsa-miR-151a-3p, hsa-miR-130a-3p, hsa-miR-194-5p, hsa-miR-18a-3p, hsa-miR-3163, hsa-miR-2052, hsa-miR-450a-1-3p, hsa-miR-16-1-3p,
hsa-miR-223-3p, hsa-miR-124-3p, hsa-miR-23a-3p, hsa-miR-379-3p, hsa-miR-212-5p, hsa-miR-759, hsa-miR-548f-3p, hsa-miR-499a-3p, hsa-miR-323b-3p, hsa-miR-548c-3p, hsa-miR-452-3p, hsa-miR-299-3p, hsa-miR-3681-3p, hsa-miR-545-3p, hsa-miR-641, hsa-miR-500a-3p, hsa-miR-548g-3p, hsa-miR-211-3p, hsa-miR-195-3p, hsa-miR-582-3p, hsa-miR-296-3p, hsa-miR-137-3p, hsa-miR-372-3p, hsa-miR-593-3p, hsa-miR-199b-5p,
hsa-miR-559, hsa-miR-1237-3p, hsa-miR-23c, hsa-miR-32-3p
